Organism: Homo sapiens
Source: Harmonizome dataset GO Biological Process Annotations
Set type: biological process
Association: gene-biological process associations from curated gene annotations
Measurement: association by literature curation

Genes (25):
RNF34, ZNF385A, MUC1, SIRT1, TWIST1, SENP2, CD44, TAF9B, BCL2L12, RRN3, RRM2B, DYRK1A, ING2, ELL3, BDKRB2, MDM2, MIF, PSMD10, RFFL, TRIAP1, CD74, TAF9, KDM1A, SNAI2, SNAI1

Gene set: negative regulation of signal transduction by p53 class mediator
Any process that stops, prevents or reduces the frequency, rate or extent of signal transduction by p53 class mediator. (Gene Ontology, GO_1901797)
Link: http://amigo.geneontology.org/amigo/term/GO:1901797
